Transcription factor: SP4 (Sp4 transcription factor) (part 5 of 5)
Species: Homo sapiens
Database: UniBind robust binding sites
Method: ChIP-seq peaks with a well-placed motif match, within 1000 bases of a transcription start site; from most of the collection's experiments

Genes with a site, most supported first, continued:
ENSG00000271361, ENSG00000288612, RIPK1, ENSG00000272277, BPHL, TUBB2A, TUBB2B, ENSG00000288840, PSMG4, SLC22A23, PXDC1, ENSG00000270504, AL138831.2, ENSG00000288904, ECI2, ECI2-DT, AL136309.4, CDYL, CDYL-AS1, RPP40, LYRM4-AS1, PPP1R3G, FARS2, LYRM4, NRN1,
AL031123.2, LOC105374901, AL136361.1, RREB1, AL139095.5, SSR1, RIOK1, CAGE1, SNRNP48, BMP6, TXNDC5, BLOC1S5, BLOC1S5-TXNDC5, EEF1E1, LOC105374910, ENSG00000265818, SLC35B3, ENSG00000285219, TFAP2A-AS2, TFAP2A, GCNT2, PAK1IP1, C6orf52, TMEM14C, TMEM14B,
TMEM14B-DT, ENSG00000272162, MAK, SYCP2L, ELOVL2, ELOVL2-AS1, SMIM13, NEDD9, TMEM170B, HIVEP1, PHACTR1, GFOD1, SIRT5, NOL7, ENSG00000261071, RANBP9, MCUR1, RNF182, CD83, ENSG00000285639, AL353152.2, JARID2, ENSG00000271888, JARID2-AS1, DTNBP1,
MYLIP, GMPR, ATXN1, ENSG00000229931, CAP2, FAM8A1, ENSG00000286885, NUP153, ENSG00000272269, KIF13A, TPMT, KDM1B, DEK, RNF144B, ID4, LNC-LBCS, MBOAT1, ENSG00000227803, E2F3, ENSG00000289981, TDP2, ACOT13, C6orf62, LINC02828, ENSG00000288851,
GMNN, RIPOR2, CARMIL1, LINC02980, H4C1, H4C2, H1-2, H4C3, H2BC5, H1-4, ENSG00000289117, ENSG00000291338, H2BC6, ENSG00000283064, H4C4, H4C8, ENSG00000289447, BTN2A2, BTN2A3P, BTN2A1, HCG11, HMGN4, ABT1, ZNF322, H2BC11,
ENSG00000290009, ZNF204P, ZNF184, AL021918.5, LINC01012, H2BC15, H2AC15, ZNF165, AL121944.1, ZSCAN16, ZKSCAN8, ENSG00000226314, ENSG00000176933, ZSCAN9, ZKSCAN4, PGBD1, ZSCAN31, ENSG00000289467, ENSG00000290051, ZKSCAN3, SCAND3, SCAND3-AS1, ENSG00000287279, ENSG00000225173, TRIM27,
GABBR1, HLA-F, ENSG00000225864, HLA-F-AS1, ENSG00000227758, ENSG00000273340, AL645939.4, AL645939.5, PPP1R11, TRIM15, TRIM39, HCG18, ENSG00000270604, RPP21, HLA-E, PRR3, GNL1, ABCF1, ENSG00000290047, MRPS18B, PPP1R10, ATAT1, C6orf136, DHX16, PPP1R18,
NRM, MDC1, TUBB, FLOT1, ENSG00000272273, GTF2H4, ENSG00000288473, VARS2, PSORS1C1, TCF19, HCG27, AL662844.4, HLA-C, ENSG00000288813, MICA, ENSG00000288587, MICB, MCCD1, RPL15P4, DDX39B, DDX39B-AS1, NFKBIL1, ATP6V1G2, PRRC2A, ENSG00000289375,
APOM, BAG6, C6orf47, CSNK2B, GPANK1, ENSG00000263020, ABHD16A, ENSG00000204422, ENSG00000255552, DDAH2, CLIC1, VARS1, LSM2, HSPA1A, HSPA1L, HSPA1B, ENSG00000289829, NEU1, C2, EHMT2, ZBTB12, SKIC2, NELFE, WHR1, DXO,
CYP21A2, TNXB, ENSG00000286974, ATF6B, FKBPL, PRRT1, PPT2, PPT2-EGFL8, LOC100507547, ENSG00000285085, EGFL8, AGPAT1, RNF5, PBX2, GPSM3, TAP2, ENSG00000250264, PSMB8-AS1, PSMB8, PSMB9, TAP1, LINC03219, ENSG00000289559, BRD2, RPL32P1,
HLA-DPA1, COL11A2, SLC39A7, RNY4P10, RXRB, MIR219A1, RING1, ENSG00000288751, HCG25, ENSG00000289975, VPS52, RPS18, B3GALT4, PFDN6, WDR46, MIR6834, RGL2, ENSG00000289100, TAPBP, ZBTB22, DAXX, KIFC1, PHF1, CUTA, ZBTB9,
ENSG00000274259, BAK1, ITPR3, UQCC2, IP6K3, LEMD2, GRM4, HMGA1, ENSG00000288879, SMIM29, SMIM29-AS1, NUDT3, RPS10, RPS10-NUDT3, ILRUN, ILRUN-AS1, SNRPC, BLTP3A, ANKS1A, SCUBE3, ZNF76, PPARD, FANCE, TEAD3, FKBP5,
CLPSL2, LHFPL5, SRPK1, MAPK14, MAPK13, BRPF3, ENSG00000246982, STK38, CDKN1A, DINOL, CPNE5, PPIL1, MTCH1, PIM1, TBC1D22B, TMEM217, TMEM217B, RNF8, CMTR1, CCDC167, MDGA1, ZFAND3, ZFAND3-DT, BTBD9, SAYSD1,
KCNK5, KIF6, MOCS1, TUBBP9, TDRG1, LINC00951, NFYA, LINC01276, FOXP4, TFEB, ENSG00000124593, FRS3, PRICKLE4, TOMM6, USP49, BYSL, MED20, ENSG00000288721, CCND3, ENSG00000223946, C6orf132, MRPS10, TRERF1, UBR2, TBCC,
BICRAL, RPL7L1, PEX39, CNPY3, ENSG00000287825, GNMT, PEX6, PPP2R5D, PPP2R5D-DT, KLHDC3, MEA1, RRP36, CUL7, MRPL2, KLC4, PTK7, SRF, CUL9, TTBK1, CRIP3, ZNF318, ENSG00000287055, ABCC10, DLK2, TJAP1,
POLR1C, LRRC73, YIPF3, XPO5, POLH, MAD2L1BP, GTPBP2, RSPH9, MRPS18A, VEGFA, AL136131.3, LINC01512, SCIRT, ENSG00000231881, TMEM63B, MRPL14, SLC29A1, HSP90AB1, SLC35B2, NFKBIE, TMEM151B, CDC5L, SUPT3H, RUNX2, ENSG00000271857,
CLIC5, ENPP5, CYP39A1, SLC25A27, PLA2G7, TNFRSF21, CD2AP, ENSG00000270761, CENPQ, MMUT, C6orf141, MCM3, EFHC1, PAQR8, TRAM2, TRAM2-AS1, TMEM14A, GSTA4, RN7SK, FBXO9, LOC128031835, ELOVL5, GCLC, LRRC1, LRRC1-DT,
SACK1B, HMGCLL1, COL21A1, DST, ENSG00000231441, BEND6, KIAA1586, ZNF451, BAG2, ENSG00000226803, RAB23, PRIM2, PTP4A1, AL135905.1, LOC128125822, LMBRD1, FAM135A, FAM135A-AS1, SDHAF4, SMAP1, B3GAT2, OGFRL1, LINC00472, RIMS1, KCNQ5,
ENSG00000285844, KHDC1, EEF1A1, SLC17A5, COL12A1, CDC50A, TMEM30A-DT, SENP6, MYO6, IRAK1BP1, PHIP, AL356776.2, HMGN3, HMGN3-AS1, LCA5, AL391840.3, SH3BGRL2, ELOVL4, LOC124901351, TTK, BCKDHB, TENT5A, IBTK, TPBG, ENSG00000286875,
DOP1A, PGM3, RWDD2A, PRSS35, SNAP91, RIPPLY2, AL139232.1, CYB5R4, MRAP2, TBX18, SNX14, SYNCRIP, ENSG00000271793, SNHG5, ZNF292, LOC124901355, ENSG00000111850, ENSG00000213204, CFAP206, SLC35A1, ORC3, RARS2, AKIRIN2, CNR1, RNGTT,
ENSG00000280277, ENSG00000289931, PNRC1, PNRC1-DT, PM20D2, PM20D2-AS1, UBE2J1, RRAGD, ANKRD6, LYRM2, MDN1, CASP8AP2, BACH2, ENSG00000260271, MAP3K7, EPHA7, ENSG00000289081, MANEA, MANEA-DT, UFL1, ENSG00000233797, GPR63, NDUFAF4, KLHL32, MMS22L,
MIR2113HG, POU3F2, FBXL4, FAXC, COQ3, PNISR, ENSG00000228506, USP45, CCNC, SIM1, ASCC3, ENSG00000260000, GRIK2, HACE1, ENSG00000271099, LIN28B, POPDC1, POPDC1-AS1, PRDM1, ATG5, MTRES1, BEND3, PDSS2, SOBP, SEC63,
ENSG00000272476, OSTM1, NR2E1, SNX3, ENSG00000286562, RNU6-1144P, AFG1L, FOXO3, ARMC2, SESN1, CEP57L1, CD164, AL359711.2, SMPD2, PPIL6, MICAL1, ZBTB24, ZBTB24-DT, FIG4, AK9, WASF1, CDC40, CDK19, AMD1, GTF3C6,
RPF2, SLC16A10, SLC60A2, SLC60A2-DT, REV3L, TRAF3IP2-AS1, FYN, FYN-DT, LAMA4, HDAC2, ENSG00000228624, HS3ST5, NT5DC1, LOC124901385, DSE, TSPYL1, RSPH4A, KPNA5, RFX6, VGLL2, ENSG00000287253, DCBLD1, GOPC, NUS1, ENSG00000289372,
CEP85L, ASF1A, MCM9, AL137009.1, FAM184A, MAN1A1, AL078600.1, TBC1D32, GJA1, HSF2, PKIB, CLVS2, AL591428.1, NKAIN2, RNF217, HDDC2, HEY2, HEY2-AS1, NCOA7, HINT3, TRMT11, CENPW, RNF146, ECHDC1, MTCL3,
ENSG00000255330, PTPRK, ARHGAP18, L3MBTL3, SAMD3, TMEM200A, EPB41L2, AKAP7, MED23, ENPP3, ENPP1, MOXD1, STX7, SLC18B1, RPS12, SNORD101, EYA4, ENSG00000223586, TBPL1, LOC128092253, SGK1, HBS1L, LOC124901405, MYB, AHI1,
AHI1-DT, MTFR2, BCLAF1, LOC124901408, MAP7, MAP7-AS1, MAP3K5, PEX7, IFNGR1, TNFAIP3, ENSG00000237499, PERP, ARFGEF3, HEBP2, ENSG00000215878, NHSL1, CCDC28A, CCDC28A-AS1, REPS1, ABRACL, HECA, CITED2, ENSG00000234147, ADGRG6, HIVEP2,
ENSG00000232618, AIG1, ENSG00000229017, PEX3, ADAT2, FUCA2, PLAGL1, SF3B5, STX11, UTRN, EPM2A, AL023806.1, FBXO30, EPM2A-DT, SHPRH, RAB32, STXBP5-AS1, SAMD5, UST, TAB2, PPIL4, GINM1, KATNA1, PCMT1, LRP11,
RAET1G, ULBP2, ULBP1, RAET1K, ULBP3, PPP1R14C, PLEKHG1, MTHFD1L, AKAP12, DCPH1, RMND1, SYNE1, FBXO5, AL080276.2, MTRF1L, RGS17, CNKSR3, LOC101928868, ENSG00000288520, SCAF8, TIAM2, TFB1M, ARID1B, LOC115308161, TMEM242,
ENSG00000271040, SYNJ2, SERAC1, GTF2H5, TMEM181, DYNLT1, EZR, LINC02901, RSPH3, TAGAP-AS1, SOD2, WTAP, ACAT2, SOD2-OT1, MRPL18, TCP1, LPAL2, AL109933.5, AGPAT4, PACRG, PRKN, QKI, ENSG00000270419, C6orf118, ENSG00000112541,
LINC00602, TBXT, LNCDAT, MPC1, ENSG00000261420, RPS6KA2, RNASET2, ENSG00000249141, CEP43, Z94721.1, ENSG00000272980, Z94721.3, AFDN, LINC01558, AL606970.1, SMOC2, AL009176.1, WDR27, C6orf120, ENSG00000285733, AL049612.1, LOC102724511, LOC105378153, FAM120B, DLL1,
PSMB1, TBP, PDCD2, LOC101929756, LINC03014, LINC03015, AC188617.2, PDGFA, PRKAR1B, SUN1, GET4, ADAP1, COX19, AC073957.1, GPR146, AC073957.2, GPER1, CHLSN, ZFAND2A, ZFAND2A-DT, UNCX, MICALL2, ENSG00000225981, AC102953.2, INTS1,
MAFK, TMEM184A, ELFN1, MAD1L1, NUDT1, MRM2, ENSG00000286192, SNX8, EIF3B, CHST12, LFNG, MIR4648, BRAT1, LOC107986760, TTYH3, GNA12, SDK1, SDK1-AS1, AC072054.1, AC092428.1, AP5Z1, ENSG00000287541, RADIL, MMD2, RNF216P1,
RBAKDN, WIPI2, SLC29A4, LINC02983, ENSG00000273084, AC006483.2, RNF216, AIMP2, PMS2, EIF2AK1, AC004895.1, USP42, CYTH3, FAM220A, SMIM10L3, GRID2IP, ZDHHC4, INTS15, LOC124901582, ZNF853, ZNF316, ENSG00000290835, CCZ1B, C1GALT1, MIOS,
ENSG00000272894, RPA3, UMAD1, ENSG00000283549, GLCCI1, ICA1, ENSG00000229970, ENSG00000244239, NXPH1, PHF14, THSD7A, VWDE, SCIN, LOC107986768, ARL4A, ETV1, ANKMY2, BZW2, TSPAN13, AHR, LOC101927609, ENSG00000283321, TWIST1, AC003986.3, ITGB8,
ITGB8-AS1, SP8, SP4, ENSG00000290069, DNAH11, SNHG26, HYCC1, KLHL7, ENSG00000230658, NUP42, MALSU1, IGF2BP3, ENSG00000289109, TRA2A, CCDC126, FAM221A, AC006026.3, PALS2, GSDME, OSBPL3, CYCS, SPMIP4, ENSG00000288962, NFE2L3, CBX3,
HNRNPA2B1, SNX10-AS1, LINC02981, SKAP2, HOXA1, HOTAIRM1, ENSG00000276528, HOXA4, HOXA6, MIR196B, HOXA13, ENSG00000243766, ENSG00000276609, HIBADH, TAX1BP1, TAX1BP1-AS1, JAZF1, ENSG00000234336, CREB5, CPVL, PRR15, ENSG00000223813, WIPF3, PLEKHA8, MTURN,
LOC105375216, ZNRF2, NOD1, GGCT, MINDY4, AQP1, ADCYAP1R1, AVL9, LSM5, ENSG00000237004, KBTBD2, RP9P, FKBP9, NT5C3A, BBS9, RP9, ENSG00000228015, BMPER, DPY19L1, HERPUD2, HERPUD2-AS1, SEPTIN7, SEPTIN7-DT, EEPD1, ANLN,
MATCAP2, EPDR1, STARD3NL, ENSG00000231916, TRGV7, ENSG00000226212, TRG-AS1, TRGV5P, AMPH, RALA, AC004837.4, CDK13, ENSG00000259826, GLI3, PSMA2, MRPL32, ENSG00000256646, HECW1, AC005537.1, STK17A, BLVRA, MRPS24, URGCP, URGCP-MRPS24, UBE2D4,
POLR2J4, ENSG00000273432, ENSG00000290872, LINC00957, ENSG00000285596, ENSG00000290758, DBNL, ENSG00000288746, MIR6838, POLM, POLD2, GCK, YKT6, TMED4, AC004938.2, OGDH, PPIA, H2AZ2, H2AZ2-DT, PURB, AC004854.2, SNHG15, CCM2, NACAD, FASTKD4,
TNS3, HUS1, UPP1, FIGNL1, ENSG00000290114, COBL, EGFR, LANCL2, VOPP1, ENSG00000223475, MRPS17, NIPSNAP2, LOC650226, ZNF138, ZNF273, AC073210.3, ERV3-1, ENSG00000239985, CCT6A3P, ENSG00000289108, ENSG00000282381, ZNF92, CCT6P1, LINC03006, CCT6A2P,
ENSG00000272693, VKORC1L1, GUSB, ASL, CRCP, ENSG00000290090, TPST1, LINC00174, LINC03011, RABGEF1P1, KCTD7, ENSG00000284461, LOC100996437, ENSG00000289015, RABGEF1, AC027644.3, ENSG00000289177, GTF2IRD1P1, SBDS, TYW1, ENSG00000291153, PMS2P4, AUTS2, TYW1B, SBDSP1,
FZD9, BAZ1B, BCL7B, TBL2, MLXIPL, VPS37D, BUD23, DNAJC30, ENSG00000225969, ABHD11, CLDN3, CLDN4, METTL27, LIMK1, RFC2, CLIP2, ENSG00000287815, GTF2IRD1, AC211433.2, GTF2I, ENSG00000277072, ENSG00000289346, ENSG00000290833, RCC1L, PMS2P3,
HIP1, RHBDD2, POR, MIR4651, TMEM120A, STYXL1, MDH2, SRRM3, HSPB1, ENSG00000289059, YWHAG, ZP3, UPK3B, CCDC146, ENSG00000214439, ENSG00000291121, GSAP, ENSG00000273341, PTPN12, RSBN1L, APTR, PHTF2, TMEM60, MAGI2-AS3, MAGI2,
SEMA3C, CACNA2D1, PCLO, SEMA3A, ELAPOR2, DMTF1, DMTF1-AS1, TMEM243, CROT, TP53TG1, ENSG00000273623, ENSG00000276185, ABCB4, RUNDC3B, DBF4, SLC25A40, SRI, AC003991.1, ZNF804B, STEAP2, STEAP2-AS1, CFAP69, ENSG00000289836, FAM237B, ENSG00000105793,
ENSG00000280440, CLDN12, ENSG00000273299, CDK14, AC002456.1, FZD1, AKAP9, CYP51A1, CYP51A1-AS1, ANKIB1, KRIT1, ENSG00000285953, ENSG00000289027, GATAD1, TMBIM7P, PEX1, RBM48, FAM133B, CDK6, CDK6-AS1, SAMD9, CALCR, TFPI2, ENSG00000234695, BET1,
CASD1, PPP1R9A, PON2, PDK4, ENSG00000231170, DYNC1I1, SLC25A13, DLX5, SDHAF3, ASNS, CCZ1P1, ENSG00000284707, LMTK2, BHLHA15, TECPR1, BRI3, BAIAP2L1, NPTX2, ENSG00000288889, TMEM130, TRRAP, SMURF1, ARPC1A, ENSG00000284292, LOC105375421,
ARPC1B, PDAP1, BUD31, PTCD1, CPSF4, ATP5MF, ATP5MF-PTCD1, ZNF789, ZNF394, ZKSCAN5, CYP3A5, ZSCAN21, COPS6, MCM7, AP4M1, TAF6, CNPY4, MBLAC1, AC073842.2, LAMTOR4, ENSG00000288976, TRAPPC14, STAG3, GPC2, CASTOR3P,
PMS2P1, ENSG00000272752, ENSG00000290682, ENSG00000289690, ENSG00000289691, ZCWPW1, MEPCE, PPP1R35, PPP1R35-AS1, TSC22D4, NYAP1, AC092849.3, AGFG2, PCOLCE, PCOLCE-AS1, MOSPD3, TFR2, ACTL6B, GNB2, GIGYF1, POP7, EPHB4, SLC12A9, SLC12A9-AS1, TRIP6,
MIR6875, SRRT, UFSP1, ACHE, MUC12-AS1, TRIM56, SERPINE1, AP1S1, MOGAT3, PLOD3, ZNHIT1, FIS1, ENSG00000232445, SH2B2, MIR4285, PRKRIP1, ENSG00000290830, ORAI2, ALKBH4, LRWD1, MIR5090, POLR2J3-UPK3BL2, POLR2J3, ENSG00000270249, RASA4,
FAM185A, AC105052.5, FBXL13, ARMC10, NAPEPLD, DPY19L2P2, RELN, ORC5, LHFPL3, KMT2E, ENSG00000228393, ENSG00000239569, SRPK2, PUS7, ATXN7L1, SYPL1, NAMPT, NAMPT-AS1, CCDC71L, PRKAR2B, ENSG00000243193, HBP1, DUS4L, COG5, DUS4L-BCAP29,
BCAP29, AC004839.2, CBLL1, CBLL1-AS1, DLD, NRCAM, PNPLA8, DNAJB9, THAP5, IMMP2L, DOCK4, ZNF277, IFRD1, LOC128031837, ENSG00000288640, TMEM168, SAMTOR, FOXP2, MIR3666, MDFIC, CAV2, CAV2-DT, CAV1, MET, CAPZA2,
ANKRD7, KCND2, TSPAN12, ING3, WNT16, FAM3C, AASS, ENSG00000234418, FEZF1, FEZF1-AS1, CADPS2, IQUB, NDUFA5, ENSG00000289345, WASL, WASL-DT, TMEM229A, AC006148.1, GPR37, POT1, ENSG00000224897, GRM8, ZNF800, GCC1, ARF5,
SND1, ENSG00000240790, ENSG00000292309, RBM28, RNU7-27P, PRRT4, IMPDH1, HILPDA, HILPDA-AS1, ENSG00000273184, METTL2B, ENSG00000273270, CALU, CCDC136, ATP6V1F, FLNC-AS1, KCP, IRF5, TNPO3, TPI1P2, TSPAN33, SMO, AHCYL2, STRIP2, LOC105375501,
ENSG00000290319, UBE2H, ENSG00000244036, ZC3HC1, KLHDC10, TMEM209, CEP41, COPG2, AC234644.2, KLF14, LINC-PINT, MKLN1, MKLN1-AS, LOC101928782, CHCHD3, RNU6-92P, EXOC4, SLC35B4, AKR1B1, CALD1, WDR91, CNOT4, NUP205, STMP1, SLC13A4,
MTPN, CREB3L2, TRIM24, KIAA1549, ZC3HAV1, FMC1, FMC1-LUC7L2, LUC7L2, AC083880.1, KLRG2, TBXAS1, HIPK2, KDM7A, KDM7A-DT, SLC37A3, MKRN1, DENND2A, ENSG00000285904, ADCK2, NDUFB2, NDUFB2-AS1, BRAF, MRPS33, TMEM178B, AGK,
AGK-DT, DENND11, EPHB6, GSTK1, CASP2, ENSG00000231840, FAM131B, ZYX, FAM131B-AS2, LOC154761, TCAF1, TPK1, CNTNAP2, CUL1, AC005229.4, EZH2, RNY3, PDIA4, ZNF786, ZNF398, ZNF425, RN7SL521P, ZNF282, LOC155060, ZNF746,
ZNF767P, KRABD3, ZNF862, ENSG00000276538, ACTR3C, LRRC61, ENSG00000188707, ZNF775, ENSG00000289052, KCNH2, ABCB8, LOC128092247, TMUB1, AGAP3, GBX1, ABCF2, ABCF2-H2BK1, AC005486.1, SMARCD3, NUB1, WDR86, RHEB, PRKAG2, ENSG00000239911, GALNT11,
Metazoa_SRP, KMT2C, FABP5P3, LINC01003, XRCC2, AC099552.5, INSIG1, INSIG1-DT, RBM33, RBM33-DT, AC009403.2, RNF32, RNF32-DT, LMBR1, MNX1, ENSG00000243479, UBE3C, DNAJB6, PTPRN2, NCAPG2, ESYT2, AC004863.1, VIPR2, ZNF596, ENSG00000223508,
AC004908.2, ENSG00000288985, FBXO25, TDRP, ERICH1, CLN8, CLN8-AS1, KBTBD11-OT1, ARHGEF10, KBTBD11, KBTBD11-AS1, AC019257.2, MYOM2, ENSG00000289036, MCPH1, MCPH1-DT, AGPAT5, ENSG00000249898, GS1-24F4.2, XKR5, FAM86B3P, PRAG1, CLDN23, ERI1, PPP1R3B,
TNKS, MIR124-1HG, MIR124-1, MSRA, ENSG00000260093, AC034111.2, SOX7, ENSG00000253695, PINX1, LOC101929269, XKR6, TDH-AS1, FAM167A, GATA4, NEIL2, FDFT1, AC069185.1, CTSB, FAM86B1, AC145124.1, FAM86B2, ENSG00000284746, LONRF1, TRMT9B, DLC1,
TUSC3, FGF20, MICU3, ENSG00000289225, ZDHHC2, VPS37A, CNOT7, MTMR7, SLC7A2, PDGFRL, MTUS1, MTUS1-DT, PCM1, ASAH1, ENSG00000245281, NAT1, PSD3, SH2D4A, CSGALNACT1, INTS10, LPL, ATP6V1B2, GFRA2, XPO7, FGF17,
DMTN, NUDT18, HR, HRURF, REEP4, LGI3, BMP1, POLR3D, MIR320A, PPP3CC, SORBS3, PDLIM2, ENSG00000248235, C8orf58, CCAR2, BIN3, LOC105379321, ENSG00000253125, PEBP4-AS1, RHOBTB2, RHOBTB2-AS1, TNFRSF10B, TNFRSF10B-AS1, TNFRSF10D, CHMP7,
LOXL2-AS1, LOXL2, ENTPD4, SLC25A37, NKX3-1, KCTD9, CDCA2, EBF2, PPP2R2A, BNIP3L, SDAD1P1, DPYSL2, PNMA2, TRIM35, PTK2B, EPHX2, SCARA3, ESCO2, RNU6-1276P, PBK, LOC100130612, ZNF395, FBXO16, EXTL3, EXTL3-AS1,
INTS9, HMBOX1, KIF13B, DUSP4, ENSG00000285601, SARAF, AC044849.1, DCTN6, DCTN6-DT, RBPMS, RBPMS-AS1, GTF2E2, GSR, PPP2CB, WRN, PURG, NRG1, POFUT3, RNF122, UNC5D, AC124067.1, ENSG00000254111, ZNF703, ERLIN2, LOC102723701,
PLPBP, BRF2, RAB11FIP1, EIF4EBP1, ASH2L, BAG4, LSM1, DDHD2, AC084024.4, PLPP5, NSD3, AC087623.2, LETM2, FGFR1, PLEKHA2, ADAM9, TM2D2, SFRP1, GOLGA7, GINS4, AC009630.3, KAT6A, ENSG00000271938, ENSG00000289603, AP3M2,
AC103724.3, PLAT, POLB, VDAC3, THAP1, ENSG00000286837, RNF170, HOOK3, MIR4469, FNTA, HGSNAT, ASNSP1, SPIDR, CEBPD, MCM4, PRKDC, UBE2V2, PCMTD1, ENSG00000228801, ALKAL1, RB1CC1, ENSG00000288818, ATP6V1H, TCEA1, LYPLA1,
MRPL15, XKR4, TGS1, TMEM68, RPS20, SNORD54, ENSG00000253603, CHCHD7, PLAG1, BPNT2, FAM110B, SDCBP, TOX-DT, TOX, CA8, RAB2A, ENSG00000251396, CHD7, AC022182.1, ASPH, MIR4470, NKAIN3, GGH, YTHDF3, ENSG00000270673,
BHLHE22, BHLHE22-AS1, MTFR1, PDE7A, ENSG00000272192, RRS1, RRS1-DT, MYBL1, VCPIP1, C8orf44-SGK3, SGK3, ENSG00000245910, TCF24, CSPP1, COPS5, ARFGEF1, ARFGEF1-DT, C8orf34, C8orf34-AS1, SULF1, SLCO5A1, SLCO5A1-AS1, NCOA2, TRAM1, LACTB2-AS1,
LACTB2, XKR9, ENSG00000285579, MSC, MSC-AS1, TRPA1, KCNB2, TERF1, RDH10, RPL7, RDH10-AS1, STAU2, UBE2W, ENSG00000258677, ENSG00000286113, ELOC, JPH1, GDAP1, AC103952.1, HNF4G, ZC2HC1A, ENSG00000286675, STMN2, HEY1, LINC01607,
MRPS28, TPD52, MIR5708, ZBTB10, AC009812.1, AC012533.1, PAG1, FABP5, ENSG00000254027, ENSG00000290914, IMPA1, ZFAND1, CHMP4C, SNX16, LINC02235, LRRCC1, E2F5, AC011773.1, ENSG00000260493, RBIS, CA13, ENSG00000258256, CA2, ENSG00000253549, WWP1,
RMDN1, CPNE3, MMP16, ENSG00000253553, OSGIN2, CALB1, TMEM64, LOC124906712, C8orf88, PIP4P2, OTUD6B, OTUD6B-AS1, RUNX1T1, TRIQK, PDP1, MIR378D2HG, MIR378D2, VIRMA, VIRMA-DT, DPY19L4, INTS8, NDUFAF6, CCNE2, TP53INP1, PLEKHF2,
CFAP418, CFAP418-AS1, GDF6, MTERF3, PTDSS1, SDC2, CPQ, MTDH, AP002982.2, MATN2, ERICH5, POP1, RIDA, NIPAL2, STK3, OSR2, AC016877.3, POLR2K, SPAG1, RNF19A, ANKRD46, SNX31, PABPC1, YWHAZ, ENSG00000253395,
ZNF706, NCALD, RRM2B, ENSG00000246263, UBR5, KLF10, LOC101927245, ENSG00000253669, AZIN1, ENSG00000289653, ENSG00000253320, ATP6V1C1, AP003550.1, BAALC, ENSG00000236939, SLC25A32, DCAF13, ENSG00000253477, RIMS2, LRP12, ZFPM2, OXR1, ENSG00000253582, EIF3E, EMC2,
TMEM74, NUDCD1, ENY2, EBAG9, EBAG9UORF, SYBU, ENSG00000248050, KCNV1, AC027451.1, TRPS1, EIF3H, UTP23, RAD21, RAD21-AS1, MIR3610, AARD, MED30, CCN3, ENPP2, TAF2, AP005717.2, DEPTOR, ENSG00000245330, COL14A1, HAS2-AS1,
DERL1, TBC1D31, C8orf76, ZHX1, ATAD2, NTAQ1, FBXO32, FAM91A1, TMEM65, RNF139, RNF139-DT, SQLE, SQLE-DT, TRIB1, LRATD2, ENSG00000253438, MYC, PVT1, CYRIB, ENSG00000253720, ASAP1, KCNQ3, NDRG1, ST3GAL1, ENSG00000261220,
ENSG00000289050, AC083843.2, ENSG00000289405, KHDRBS3, KCNK9, TRAPPC9, CHRAC1, AGO2, ENSG00000280303, PTK2, DENND3, DENND3-AS1, GPR20, PTP4A3, ASTILCS, ENSG00000271959, LINC00051, TSNARE1, AC134682.1, ARC, ENSG00000289411, JRK, THEM6, LNCOC1, AC108002.1,
LYNX1, LYNX1-SLURP2, LY6E, ENSG00000247317, ENSG00000291308, LY6S-AS1, LY6S, LY6H, ZFP41, ENSG00000264668, GLI4, ZNF696, ENSG00000272172, TOP1MT, RHPN1, RHPN1-AS1, MAFA, ZC3H3, RN7SKP175, AC067930.8, GSDMD, MROH6, ENSG00000255050, NAPRT, AC067930.1,
ENSG00000279605, EEF1D, PYCR3, GFUS, ZNF623, ENSG00000181135, MAPK15, SACK1H, IQANK1, MIR4664, ENSG00000254973, SCRIB, PUF60, ENSG00000287222, NRBP2, EPPK1, PLEC, GRINA, ENSG00000204791, CYC1, SHARPIN, MAF1, HGH1, MROH1, HSF1,
BOP1, SLC52A2, FBXL6, CPSF1, AC233992.3, VPS28, TONSL, KIFC2, PPP1R16A, GPT, RECQL4, LRRC14, LRRC24, C8orf82, ZNF251, ZNF34, RPL8, ZNF517, ZNF7, COMMD5, ZNF250, ZNF16, ZNG1A, KANK1, LOC124902108,
DMRT3, SMARCA2, VLDLR, VLDLR-AS1, PUM3, ENSG00000289552, RFX3, ENSG00000232104, ENSG00000288963, SLC1A1, PLPP6, CDC37L1, CDC37L1-DT, AK3, AL353151.2, RCL1, PLGRKT, CD274, RIC1, INCR1, BRD10, MIR4665, UHRF2, GLDC, MAHAC,
KDM4C, PTPRD-AS1, ENSG00000288876, NFIB, ZDHHC21, TTC39B, SNAPC3, PSIP1, CCDC171, BNC2-AS1, BNC2, SH3GL2, SAXO1, RRAGA, HAUS6, DENND4C, RPS6, ACER2, AL391834.3, SLC24A2, AL158077.2, AL591222.1, MLLT3, FOCAD, FOCAD-AS1,
MIR31HG, MTAP, ENSG00000264545, CDKN2A, CDKN2B-AS1, AL449423.1, CDKN2B, DMRTA1, ELAVL2, TUSC1, IFT74, PLAA, IFT74-AS1, C9orf72, ACO1, RIGI, TOPORS, TZMP1, ENSG00000288684, NDUFB6, DNAJA1, APTX, SMU1, B4GALT1, B4GALT1-AS1,
CHMP5, BAG1, NFX1, AQP3, NOL6, ANKRD18B, AL356489.1, UBE2R2, UBAP2, RN7SKP114, ENSG00000288949, UBAP1, NUDT2, KIF24, MYORG, DNAI1, FAM219A, ENHO, CNTFR, RPP25L, DCTN3, SIGMAR1, GALT, ENSG00000258728, IL11RA,
LOC730098, AL162231.2, ENSG00000261215, PHF24, DNAJB5, DNAJB5-DT, VCP, FANCG, STOML2, ATOSB, UNC13B, RUSC2, TESK1, ENSG00000288586, LOC101926948, CCDC107, RMRP, ARHGEF39, TPM2, CREB3, TLN1, MIR6853, GBA2, RGP1, HINT2,
TMEM8B, FAM221B, ENSG00000285645, RECK, GLIPR2, GNE, RNF38, AL512604.3, EBLN3P, ZCCHC7, LOC105376034, GRHPR, ZBTB5, POLR1E, FRMPD1, DCAF10, SHB, ENSG00000255872, ALDH1B1, FRG1HP, LOC105376060, RNA5SP283, LINC01410, AL512625.3, AL512625.2,
ENSG00000184523, ZNG1E, PIP5K1B, PABIR1, ENTREP1, PTAR1, SMC5, ENSG00000268364, ENSG00000289159, CEMIP2, ABHD17B, C9orf85, ZFAND5, ENSG00000288865, RORB, C9orf40, ENSG00000203321, CARNMT1, NMRK1, OSTF1, PCSK5, RFK, GCNT1, VPS13A, VPS13A-AS1,
GNAQ, CEP78, ENSG00000289440, TLE4, TLE1, TLE1-DT, RASEF, AL499602.1, FRMD3, IDNK, UBQLN1, UBQLN1-AS1, GKAP1, LOC124900638, KIF27, QNG1, HNRNPK, RMI1, AGTPBP1, AL353743.2, KIF27P2, NAA35, ISCA1, TUT7, GAS1,
GAS1RR, CTSL, CDK20, ENSG00000287750, SPIN1, LOC124902204, NXNL2, S1PR3, CKS2, SECISBP2, SEMA4D, LINC01508, DIRAS2, SYK, AUH, ROR2, SPTLC1, CENPP, NOL8, IPPK, BICD2, ZNF484, FGD3, SUSD3, CARD19,
LOC101927993, NINJ1, FAM120A, FAM120AOS, ENSG00000289031, PHF2, BARX1, BARX1-DT, MIRLET7A1HG, SLC71A2, AOPEP, AL157936.1, ENSG00000158169, PTCH1, ERCC6L2-AS1, ERCC6L2, ZNF367, HABP4, CDC14B, PRXL2C, ZNF510, ZNF782, SLC71A3P, CTSV, TDRD7,
AL512590.3, TSTD2, NCBP1, ANP32B, NANS, CORO2A, TBC1D2, GABBR2, GALNT12, LOC124902229, TGFBR1, SEC61B, ALG2, AL359710.1, NR4A3, STX17, ENSG00000255145, ERP44, INVS, TEX10, MSANTD3, TMEFF1, ZNF189, MRPL50, ALDOB,
ENSG00000270982, RNF20, PGAP4, SMC2, NIPSNAP3A, NIPSNAP3B, SLC44A1, FSD1L, ZNF462, RAD23B, KLF4, ENSG00000289987, CTNNAL1, TMEM245, PALM2AKAP2, TXN, LPAR1, ECPAS, PTGR1, UGCG, SUSD1, ENSG00000225513, PTBP3, HSDL2, KIAA1958,
ENSG00000230185, INIP, SNX30, SNX30-DT, FKBP15, SLC31A1, WDR31, BSPRY, HDHD3, ALAD, POLE3, C9orf43, RGS3, KIF12, COL27A1, AKNA, AL138895.1, WHRN, ATP6V1G1, TMEM268, TRIM32, ASTN2, MEGF9, FBXW2, B3GALT9,
PHF19, TRAF1, C5, CNTRL, RAB14, GSN, STOM, LOC102723324, GGTA1, DAB2IP, TTLL11, LHX6, PDCL, RC3H2, ZBTB26, RABGAP1, ENSG00000286718, STRBP, DENND1A, LHX2, PSMB7, ADGRD2, NR6A1, OLFML2A, WDR38,
RPL35, ARPC5L, ENSG00000289285, GOLGA1, SCAI, RABEPK, HSPA5, HSPA5-DT, ENSG00000229582, AL161731.1, ZBTB43, ZBTB34, RALGPS1, SLC2A8, LRSAM1, RPL12, NIBAN2, STXBP1, TTC16, PTRH1, TOR2A, SH2D3C, AL162586.2, CDK9, MIR3960,
MIR2861, FPGS, AK1, ST6GALNAC6, ST6GALNAC6-1, ST6GALNAC4, PIP5KL1, EEIG1, SLC25A25, NAIF1, PTGES2, PTGES2-DT, BBLN, CIZ1, DNM1, MIR199B, MIR3154, GOLGA2, SWI5, TRUB2, COQ4, SLC27A4, URM1, CERCAM, ODF2,
GLE1, SPTAN1, LOC101929270, DYNC2I2, SET, ENSG00000234705, PKN3, ZDHHC12, ENSG00000223478, ZER1, TBC1D13, ENDOG, SPOUT1, LRRC8A, PHYHD1, NUP188, DOLK, SH3GLB2, MIGA2, DOLPP1, AL592211.2, AL158151.2, CRAT, PTPA, AL161785.2,
ENSG00000204055, IER5L, LINC01503, LOC124900275, NTMT1, C9orf50, ASB6, PRRX2, PTGES, UBE2V1P4, TOR1B, C9orf78, USP20, ENSG00000224988, ENSG00000288956, FNBP1, GPR107, ENSG00000289226, NCS1, HMCN2, ASS1, FUBP3, EXOSC2, ABL1, ENSG00000236658,
LAMC3, AIF1L, NUP214, FAM78A, AL157938.4, ENSG00000289000, PRRC2B, UCK1, PRRT1B, AL160271.2, NTNG2, SETX, GTF3C4, DDX31, AK8, SPACA9, TSC1, GFI1B, GTF3C5, LOC105376306, RALGDS, SURF6, MED22, SURF1, SURF2,
SURF4, STKLD1, CACFD1, SLC2A6, SARDH, VAV2, BRD3OS, RNU6ATAC, RXRA, MIR4669, COL5A1, OLFM1, PPP1R26, MRPS2, PIERCE1, KCNT1, CAMSAP1, ENSG00000238058, UBAC1, NACC2, LINC02846, TMEM250, QSOX2, GPSM1, DNLZ,
CARD9, ENSG00000289701, PMPCA, ENTR1, INPP5E, SEC16A, C9orf163, NOTCH1, MIR4673, NALT1, MIR4674, EGFL7, AGPAT2, DIPK1B, LCN10, TMEM141, ENSG00000272896, ENSG00000272679, RABL6, PHPT1, ENSG00000288873, EDF1, TRAF2, MIR4479, FBXW5,
C8G, LCN12, ENSG00000148362, CLIC3, ABCA2, LINC02908, NPDC1, ENTPD2, SAPCD2, MAN1B1, MAN1B1-DT, GRIN1, MIR3621, SSNA1, ANAPC2, TPRN, RNF229, SLC34A3, TUBB4B, NELFB, TOR4A, NRARP, EXD3, NOXA1, ENTPD8,
NSMF, PNPLA7, MRPL41, DPH7, ZMYND19, ARRDC1, ENSG00000283411, EHMT1, ARRDC1-AS1, CACNA1B, ENSG00000237419, PLCXD1, GTPBP6, PPP2R3B, AL732314.6, AL672277.1, SLC25A6, ENSG00000236017, ENSG00000169093, AKAP17A, ENSG00000169084, ZBED1, CD99P1, MIR6089, LINC03112,
CD99, STS, PUDP, MIR4767, ANOS1, TBL1X, MSL3, ENSG00000282840, FRMPD4, PRPS2, TMSB4X, TCEANC, RAB9A, OFD1, TRAPPC2, GPM6B, MOSPD2, FANCB, PIGA, PIR, CLTRN, ENSG00000285602, CA5BP1, CA5B, ZRSR2,
AP1S2, CTPS2, SYAP1, TXLNG, RBBP7, REPS2, NHS, SCML1, RAI2, SCML2, CDKL5, PPEF1, PHKA2, ENSG00000286724, ADGRG2, PDHA1, MAP3K15, SH3KBP1, BCLAF3, EIF1AX, RPS6KA3, MBTPS2, SMS, PTCHD1, PRDX4,
ACOT9, SAT1, SAT1-DT, LOC127933115, CXorf58, APOO, KLHL15, EIF2S3, ZFX, ZFX-AS1, PDK3, POLA1, GK, TAB3, TMEM47, ENSG00000235510, PRRG1, ENSG00000250349, LANCL3, DYNLT3, SRPX, LOC124905176, RPGR, ENSG00000238123, ATP6AP2,
CXorf38, MED14, ENSG00000234636, USP9X, ENSG00000223714, DDX3X, CASK, MAOA, FUNDC1, KDM6A, ENSG00000231566, KRABD4, ZNF674-AS1, ZNF674, CHST7, RP2, JADE3, ENSG00000288759, NDUFB11, RBM10, UBA1, INE1, CDK16, USP11, ARAF,
ENSG00000289890, TIMP1, ELK1, UXT, UXT-AS1, ZNF81, ZNF630, AC244636.3, PORCN, PORCN-DT, EBP, ENSG00000286268, TBC1D25, RBM3, AC115618.1, WDR13, WAS, AC231533.1, HDAC6, PQBP1, TIMM17B, PIM2, OTUD5, RNU6-722P, ENSG00000288908,
KCND1, GRIPAP1, TFE3, CCDC120, PRAF2, WDR45, ENSG00000288053, GPKOW, ENSG00000289245, MAGIX, PLP2, PRICKLE3, SYP, CCDC22, PPP1R3F, ENSG00000286181, ENSG00000290184, USP27X-DT, USP27X, DGKK, NUDT10, NUDT11, MAGED1, FAM156A, GPR173,
TSPYL2, KANTR, AL591212.1, KDM5C, IQSEC2, SMC1A, RIBC1, HSD17B10, HUWE1, PHF8, FAM120C, WNK3, FGD1, GNL3L, MAGED2, TRO, APEX2, ENSG00000288739, RRAGB, UBQLN2, NBDY, SPIN3, SPIN2B, AL022157.1, ARHGEF9,
LOC128031833, AMER1, AL356317.2, LAS1L, MSN, AR, OPHN1, STARD8, EFNB1, PJA1, NALF2, EDA, IGBP1, KIF4A, PDZD11, DLG3, DLG3-AS1, FOXO4, MED12, ZMYM3, NONO, NHSL2, RTL5, PIN4, RPS4X,
CITED1, XIST, ENSG00000278039, FTX, ENSG00000277922, SLC16A2, RLIM, UPRT, MAGT1, PGK1, TAF9B, BRWD3, LOC124905202, RPS6KA6, APOOL, CHM, DIAPH2, SYTL4, CSTF2, XKRX, TRMT2B, CENPI, TIMM8A, BTK, RPL36A,
RPL36A-HNRNPH2, GLA, HNRNPH2, ARMCX6, ARMCX2, ZMAT1, TMSB15A, ARMCX5, ARMCX5-GPRASP2, GPRASP1, GPRASP2, BEX1, BEX4, TCEAL8, BEX2, TCEAL9, TCEAL3, TCEAL1, PLP1, ENSG00000288597, RAB9B, TMSB15B, ENSG00000231728, ZCCHC18, SLC25A53,
FAM199X, TBC1D8B, MORC4, DNAAF6, NUP62CL, FRMPD3, PRPS1, ENSG00000289923, TSC22D3, NCBP2L, IRS4, ENSG00000237863, NXT2, ACSL4, ENSG00000289365, TMEM164, ALG13, AMOT, LRCH2, PLS3, DANT2, WDR44, DOCK11, IL13RA1, ZCCHC12,
LONRF3, PGRMC1, SLC25A5, SLC25A5-AS1, UBE2A, SEPTIN6, ENSG00000279601, SOWAHD, RPL39, LOC107985694, UPF3B, LAMP2, CUL4B, MCTS1, C1GALT1C1, THOC2, MEMO1P4, XIAP, STAG2, ENSG00000232412, SMARCA1, ZDHHC9, UTP14A, ENSG00000235189, ELF4,
ZNF280C, SLC25A14, ENSG00000274775, ENSG00000290740, ENOX2, IGSF1, FIRRE, STK26, RAP2C, RAP2C-AS1, GPC4, GPC3-AS1, PHF6, HPRT1, LINC00629, PABIR3, PABIR2, MOSPD1, RTL8B, RTL8C, RTL8A, SMIM10L2B, ZNF449, ZNF75D, SMIM10L2A,
MMGT1, SLC9A6, FHL1, MAP7D3, HTATSF1, RBMX, ENSG00000291054, FGF13, FGF13-AS1, ATP11C, HAPSTR2, LINC00632, LDOC1, SPANXA2-OT1, FMR1, FMR1-AS1, ENSG00000274086, IDS, EOLA1-DT, TMEM185A, MTM1, CD99L2, GABRQ, NSDHL, CETN2,
ZNF185, LOC105373373, ENSG00000063587, TREX2, HAUS7, ENSG00000260081, CCNQ, DUSP9, SLC6A8, ABCD1, BCAP31, PLXNB3, SRPK3, IDH3G, SSR4, PDZD4, L1CAM, AVPR2, NAA10, RENBP, HCFC1, IRAK1, MIR718, MECP2, EMD,
RPL10, DNASE1L1, TAFAZZIN, ATP6AP1, ATP6AP1-DT, GDI1, PLXNA3, LAGE3, UBL4A, FAM3A, G6PD, IKBKG, DKC1, MPP1, CMC4, BRCC3, MTCP1, VBP1, SPRY3
